Phenotype: increased chromatin binding during cellular response to ionizing radiation
Species: Schizosaccharomyces pombe
Database: PomBase single-locus phenotype annotations
Description: A molecular function phenotype in which occurrence of chromatin binding by a gene product (usually a protein) in a mutant is increased during a cellular response to ionizing radiation. The affected gene product may be encoded by the mutated gene, or by a different gene, and may normally bind DNA, protein, or both in chromatin.
Identifier: FYPO:0002986
Synonyms: increased chromatin binding during cellular response to IR
Parent terms: is a increased chromatin binding

Genes whose perturbation gives this phenotype (1):
- cdc10 (DNA-binding transcription factor, MBF transcription factor complex subunit Cdc10): cdc10-S720A,S732A (amino_acid_mutation, Not assayed or wild type, Chromatin immunoprecipitation experiment) PMID:24006488
